Organism: Schizosaccharomyces pombe
Source: PomBase single-locus phenotype annotations

Genes whose perturbation gives this phenotype (4):
- myo2 (myosin II heavy chain myo2): myo2-deltaIQ (partial_amino_acid_deletion, Not assayed or wild type, microscopy) PMID:10769212
- rlc1 (myosin II regulatory light chain Rlc1): rlc1-SA (amino_acid_mutation, Not assayed or wild type, microscopy) PMID:19570908
- dss1 (proteasome regulatory particle lid subunit Dss1): dss1delta (deletion, microscopy) PMID:10373512
- cdc8 (tropomyosin): cdc8-27 (amino_acid_mutation, Not assayed or wild type, microscopy) PMID:20705466

Further genes annotated to more specific terms (2):
- act1 (actin)
- pck1 (protein kinase C (PKC)-like Pck1)

Phenotype: viable elongated multinucleate vegetative cell
A cell morphology phenotype in which a vegetative cell is viable, is elongated, and contains more than one nucleus.
Identifier: FYPO:0001495
Synonyms: elongated multinucleate viable cell during vegetative growth; elongated multinucleate viable vegetative cell
Parent terms: is a elongated multinucleate vegetative cell; is a viable elongated vegetative cell
Child terms with annotated genes: viable branched, swollen, elongated, multinucleate vegetative cell (2)
